Gene set: magt1
Species: Homo sapiens
Database: Harmonizome dataset GeneRIF Biological Term Annotations
Description: magnesium transporter 1. This gene encodes a magnesium cation transporter protein that localizes to the cell membrane. This protein also associates with N-oligosaccharyl transferase and therefore may have a role in N-glycosylation. Mutations in this gene cause mental retardation X-linked type 95 (MRX95). This gene may have multiple in-frame translation initiation sites, one of which would encode a shorter protein with an N-terminus containing a signal peptide at amino acids 1-29. [provided by RefSeq, Jan 2010] (NCBI Entrez Gene Database, 84061)
Set type: biological term
Association: gene-biological term associations from literature-supported statements describing functions of genes
Measurement: association by literature curation

Genes (4):
- ATRX (ATRX chromatin remodeler)
- MAGT1 (magnesium transporter 1)
- TRPM7 (transient receptor potential cation channel subfamily M member 7)
- TUSC3 (tumor suppressor candidate 3)
